Lysophosphatidic acid receptor 4 (LPAR4)
Therapeutic Target Database, literature-reported target

Gene: LPAR4
Synonyms: Purinergic receptor 9; P2Y9; P2Y5-like receptor; P2Y purinoceptor 9; P2RY9; LPA4; LPA-4; LPA receptor 4; GPR23; G-protein coupled receptor 23
Function: Receptor for lysophosphatidic acid (LPA), a mediator of diverse cellular activities. Transduces a signal by increasing the intracellular calcium ions and by stimulating adenylyl cyclase activity. The rank order of potency for agonists of this receptor is 1-oleoyl- > 1-stearoyl- > 1-palmitoyl- > 1-myristoyl- > 1-alkyl- > 1-alkenyl-LPA.

Drugs by highest clinical status
Investigative: [1-bromo-(3S)-hydrox-4-(palmitoyloxy)butyl]phosphate (antagonist); LPA (agonist)
